GJB1
Homo sapiens, Harmonizome dataset Pathway Commons Protein-Protein Interactions

gap junction protein, beta 1, 32kDa. This gene encodes a member of the gap junction protein family. The gap junction proteins are membrane-spanning proteins that assemble to form gap junction channels that facilitate the transfer of ions and small molecules between cells. According to sequence similarities at the nucleotide and amino acid levels, the gap junction proteins are divided into two categories, alpha and beta. Mutations in this gene cause X-linked Charcot-Marie-Tooth disease, an inherited peripheral neuropathy. Alternatively spliced transcript variants encoding the same protein have been found for this gene. [provided by RefSeq, Oct 2008] (NCBI Entrez Gene Database, 2705)

Link: http://www.ncbi.nlm.nih.gov/gene/2705
Set type: interacting protein
Association: protein-protein associations from low-throughput or high-throughput protein-protein interaction data
Measurement: association by data aggregation

Genes (15):
- APP (amyloid beta precursor protein)
- CALM1 (calmodulin 1)
- CAV1 (caveolin 1)
- CNST (consortin, connexin sorting protein)
- GJB2 (gap junction protein beta 2)
- HNF1A (HNF1 homeobox A)
- HNF4A (hepatocyte nuclear factor 4 alpha)
- JUP (junction plakoglobin)
- OCLN (occludin)
- ONECUT1 (one cut homeobox 1)
- PRKACA (protein kinase cAMP-activated catalytic subunit alpha)
- PRKCA (protein kinase C alpha)
- SRC (SRC proto-oncogene, non-receptor tyrosine kinase)
- UBC (ubiquitin C)
- VKORC1 (vitamin K epoxide reductase complex subunit 1)
